GO term: positive regulation of blood-brain barrier permeability
Species: Homo sapiens
Database: Gene Ontology annotations
Description: Any process that increases blood-brain barrier permeability, the quality of the blood-brain barrier that allows for a controlled passage of substances (e.g. macromolecules, small molecules, ions) into and out of the brain.
Identifier: GO:1905605
Synonyms: positive regulation of BBB permeability; positive regulation of blood/brain barrier permeability; up-regulation of BBB permeability; up-regulation of blood-brain barrier permeability; up-regulation of blood/brain barrier permeability; upregulation of BBB permeability
Parent terms: is a positive regulation of vascular permeability; is a regulation of blood-brain barrier permeability
Aspect: biological process
Evidence codes: IBA biological aspect of ancestor; IMP mutant phenotype

Genes annotated directly (5):
- ANGPT1 (angiopoietin 1): involved in, IMP (occurs in microvascular endothelial cell) PMID:19148554
- OCLN (occludin): involved in, IMP (occurs in brain microvascular endothelial cell) PMID:24854121
- TJP1 (tight junction protein 1): involved in, IMP (occurs in brain microvascular endothelial cell) PMID:24854121; IBA
- TJP2 (tight junction protein 2): involved in, IMP (occurs in brain microvascular endothelial cell) PMID:19148554; IBA
- TJP3 (tight junction protein 3): involved in, IBA
